# nr4a1

Organism: Homo sapiens
Source: Harmonizome dataset GeneRIF Biological Term Annotations
Set type: biological term
Association: gene-biological term associations from literature-supported statements describing functions of genes
Measurement: association by literature curation

nuclear receptor subfamily 4, group A, member 1. This gene encodes a member of the steroid-thyroid hormone-retinoid receptor superfamily. Expression is induced by phytohemagglutinin in human lymphocytes and by serum stimulation of arrested fibroblasts. The encoded protein acts as a nuclear transcription factor. Translocation of the protein from the nucleus to mitochondria induces apoptosis. Multiple transcript variants encoding different isoforms have been found for this gene. [provided by RefSeq, Jan 2011] (NCBI Entrez Gene Database, 3164)

Genes (15):
ACVRL1, ADORA2B, APOE, BAX, CYP11B2, FGF2, HDAC2, IFI27, MTA1, NR4A1, NR4A2, NR4A3, P2RX1, RAPGEF3, VDR
